Organism: Homo sapiens
Source: Enrichr library CM4AI U2OS Protein Localization Assemblies
Set type: subunits of a protein complex or assembly
Resource: https://cm4ai.org/

Genes (9):
RAB8A, COIL, SF3B3, DDX23, TXNL4A, PCP4, CENATAC, GEMIN2, AQR

Gene list: PRE-MRNA SPLICING AND SNRNA PROCESSING
